# congenital bile acid synthesis defect 2

Organism: Rattus norvegicus
Source: Rat Genome Database disease ontology annotations
Evidence codes: ISO sequence orthology

A congenital bile acid synthesis defect characterized by rapid progession of severe cholestatic liver disease, decreased levels of chenodeoxycholic acid and cholic acid in the serum and urine, and malabsorption of fat and fat-soluble vitamins that has material basis in homozygous or compound heterozygous mutation in the AKR1D1 gene on chromosome 7q33.

Genes annotated directly (1):
- Akr1d1 (aldo-keto reductase family 1, member D1): ISO from OMIM; ISO from ClinVar PMID:12970144; ISO from CTD PMID:21185810

Identifier: DOID:0111069
Synonyms: AKR1D1-RELATED CONDITION; AKR1D1-RELATED DISORDERS; Bile acid synthesis defect, congenital, 2; CBAS2; cholestasis with delta(4)-3-oxosteroid 5-beta-reductase deficiency; congenital bile acid synthesis defect type 2 (CBAS2)
Parent terms: is a congenital bile acid synthesis defect
